# RP11-386G11.10

Organism: Homo sapiens
Source: miEAA, NPInter precursor

microRNAs (4):
hsa-mir-29c hsa-mir-320a hsa-mir-411 hsa-mir-661
